adrenocortical carcinoma
Xenopus laevis, Alliance of Genome Resources disease annotations

An adrenal cortex cancer that forms in the outer layer of tissue of the adrenal gland and that has material basis in abnormally proliferating cells derives from epithelial cells.

Identifier: DOID:3948
Synonyms: adrenal cortex carcinoma; adrenal cortical carcinoma; adrenal cortical carcinomas; adrenocortical carcinomas; carcinoma of the adrenal cortex
Parent terms: is a adenocarcinoma; is a adrenal cortex cancer
Evidence codes: IEA electronic annotation

Associated genes (2):
- tp53.L (tumor protein p53 L homeolog): implicated via orthology, IEA based on TP53 (Hsa)
- tp53.S (tumor protein p53 S homeolog): implicated via orthology, IEA based on TP53 (Hsa)
